GO term: rRNA (guanine-N2-)-methyltransferase activity
Species: Dictyostelium discoideum
Database: Gene Ontology annotations
Description: Catalysis of the reaction: S-adenosyl-L-methionine + rRNA = S-adenosyl-L-homocysteine + rRNA containing N2-methylguanine.
Identifier: GO:0008990
Parent terms: is a N-methyltransferase activity; is a rRNA (guanine) methyltransferase activity
Aspect: molecular function
Evidence codes: IEA electronic annotation

Genes annotated directly (1):
- DDB_G0283949 (hypothetical protein): enables, IEA
